Set: tight junction
Species: Homo sapiens
Database: Harmonizome dataset GO Cellular Component Annotations 2025
Description: An occluding cell-cell junction that is composed of a branching network of sealing strands that completely encircles the apical end of each cell in an epithelial sheet; the outer leaflets of the two interacting plasma membranes are seen to be tightly apposed where sealing strands are present. Each sealing strand is composed of a long row of transmembrane adhesion proteins embedded in each of the two interacting plasma membranes. (Gene Ontology, GO_0005923)
Link: http://amigo.geneontology.org/amigo/term/GO:0070160
Set type: cellular component
Association: gene-cellular component associations from curated gene annotations
Measurement: association by literature curation

Genes (97):
- AFDN (afadin, adherens junction formation factor)
- AMOT (angiomotin)
- AMOTL1 (angiomotin like 1)
- AMOTL2 (angiomotin like 2)
- ANK3 (ankyrin 3)
- AOC1 (amine oxidase copper containing 1)
- CDH5 (cadherin 5)
- CGN (cingulin)
- CGNL1 (cingulin like 1)
- CLDN1 (claudin 1)
- CLDN10 (claudin 10)
- CLDN11 (claudin 11)
- CLDN12 (claudin 12)
- CLDN14 (claudin 14)
- CLDN15 (claudin 15)
- CLDN16 (claudin 16)
- CLDN17 (claudin 17)
- CLDN18 (claudin 18)
- CLDN19 (claudin 19)
- CLDN2 (claudin 2)
- CLDN20 (claudin 20)
- CLDN22 (claudin 22)
- CLDN23 (claudin 23)
- CLDN24 (claudin 24)
- CLDN25 (claudin 25)
- CLDN3 (claudin 3)
- CLDN34 (claudin 34)
- CLDN4 (claudin 4)
- CLDN5 (claudin 5)
- CLDN6 (claudin 6)
- CLDN7 (claudin 7)
- CLDN8 (claudin 8)
- CLDN9 (claudin 9)
- CLMP (CXADR like cell adhesion molecule)
- CXADR (CXADR cell adhesion molecule)
- CYTH1 (cytohesin 1)
- CYTH3 (cytohesin 3)
- DLG1 (discs large MAGUK scaffold protein 1)
- DSG3 (desmoglein 3)
- ECT2 (epithelial cell transforming 2)
- EPCAM (epithelial cell adhesion molecule)
- EPHA2 (EPH receptor A2)
- EPPK1 (epiplakin 1)
- F11R (F11 receptor)
- FRMD4A (FERM domain containing 4A)
- FRMD4B (FERM domain containing 4B)
- FRMPD2 (FERM and PDZ domain containing 2)
- GJA1 (gap junction protein alpha 1)
- IGSF5 (immunoglobulin superfamily member 5)
- ILDR1 (immunoglobulin like domain containing receptor 1)
- ILDR2 (immunoglobulin like domain containing receptor 2)
- JAM2 (junctional adhesion molecule 2)
- JAM3 (junctional adhesion molecule 3)
- JAML (junction adhesion molecule like)
- LNX1 (ligand of numb-protein X 1)
- LSR (lipolysis stimulated lipoprotein receptor)
- LUZP1 (leucine zipper protein 1)
- MAGI2 (membrane associated guanylate kinase, WW and PDZ domain containing 2)
- MAP3K1 (mitogen-activated protein kinase kinase kinase 1)
- MARVELD2 (MARVEL domain containing 2)
- MARVELD3 (MARVEL domain containing 3)
- MICALL2 (MICAL like 2)
- MPP7 (MAGUK p55 scaffold protein 7)
- MTDH (metadherin)
- OCEL1 (occludin/ELL domain containing 1)
- OCLN (occludin)
- PARD3 (par-3 family cell polarity regulator)
- PARD6A (par-6 family cell polarity regulator alpha)
- PARD6B (par-6 family cell polarity regulator beta)
- PARD6G (par-6 family cell polarity regulator gamma)
- PATJ (PATJ crumbs cell polarity complex component)
- POF1B (POF1B actin binding protein)
- POPDC1 (popeye domain cAMP effector 1)
- POTEF (POTE ankyrin domain family member F)
- PRKCI (protein kinase C iota)
- PRKCZ (protein kinase C zeta)
- PROC (protein C, inactivator of coagulation factors Va and VIIIa)
- RAB13 (RAB13, member RAS oncogene family)
- RAP2B (RAP2B, member of RAS oncogene family)
- RAP2C (RAP2C, member of RAS oncogene family)
- RAPGEF2 (Rap guanine nucleotide exchange factor 2)
- RIGI (RNA sensor RIG-I)
- SH3BP1 (SH3 domain binding protein 1)
- SHROOM2 (shroom family member 2)
- SIPA1L3 (signal induced proliferation associated 1 like 3)
- STRN (striatin)
- TBCD (tubulin folding cofactor D)
- TGFBR1 (transforming growth factor beta receptor 1)
- TJP1 (tight junction protein 1)
- TJP2 (tight junction protein 2)
- TJP3 (tight junction protein 3)
- UBN1 (ubinuclein 1)
- USP53 (ubiquitin specific peptidase 53)
- VAPA (VAMP associated protein A)
- WNK3 (WNK lysine deficient protein kinase 3)
- WNK4 (WNK lysine deficient protein kinase 4)
- YBX3 (Y-box binding protein 3)
